microRNA set: TGFB2
Species: Homo sapiens
Database: miEAA, miRTarBase mature

microRNAs (35):
- hsa-miR-378f
- hsa-miR-145-5p
- hsa-miR-29b-3p
- hsa-miR-6832-3p
- hsa-miR-378d
- hsa-miR-378c
- hsa-miR-137-3p
- hsa-miR-142-5p
- hsa-miR-200a-3p
- hsa-miR-21-5p
- hsa-miR-619-3p
- hsa-miR-3690
- hsa-miR-6826-3p
- hsa-miR-378b
- hsa-miR-378a-3p
- hsa-miR-199a-5p
- hsa-miR-375-3p
- hsa-miR-23b-5p
- hsa-miR-335-5p
- hsa-miR-378i
- hsa-miR-153-5p
- hsa-miR-3679-3p
- hsa-miR-5009-5p
- hsa-miR-193a-3p
- hsa-miR-23a-5p
- hsa-miR-148a-3p
- hsa-miR-378e
- hsa-miR-8058
- hsa-miR-3661
- hsa-miR-378h
- hsa-miR-422a
- hsa-miR-4446-5p
- hsa-miR-631
- hsa-miR-510-3p
- hsa-miR-141-3p
